Gene set: BIOCARTA_CTCF_PATHWAY
Species: Homo sapiens
Database: MSigDB 2026.2.Hs, BioCarta pathways
Description: CTCF: First Multivalent Nuclear Factor. CTCF is central to signaling pathways in immature B cells elicited by cross-linking the Ig BCR and stimulation with TGF. Both stimuli result in induction of cell cycle arrest and apoptosis. BCR ligation stimulates a transient induction of MYC that leads to high level CTCF expression and feedback suppression of MYC transcription. BCR ligation also activates PTEN opposing PI3K activation of MYC. Pharmacologic inactivation of PI3K or mTOR/FRAP results in suppression of S6K resulting in activation of CTCF and suppression of MYC. CTCF activation induces transcriptional activation of p19ARF, with its downstream consequences, and of p27. Growth arrest is occasioned by co-expression of p21 and p27 and inhibition of MYC. CTCF, is bona fide multivalent DNA-sequence binder which specificity is mediated by different sets of zinc fingers (ZFs). For three different DNA target sites, particular groups of ZFs which cannot be deleted from the 11 ZF domain without loosing binding to a given site, are shown by a rainbow in the box on the left.

Members (24):
- MDM2 (MDM2 proto-oncogene)
- SMAD5 (SMAD family member 5)
- CDKN2A (cyclin dependent kinase inhibitor 2A)
- PTEN (phosphatase and tensin homolog)
- PIK3CA (phosphatidylinositol-4,5-bisphosphate 3-kinase catalytic subunit alpha)
- SMAD1 (SMAD family member 1)
- RPS6KB1 (ribosomal protein S6 kinase B1)
- TGFB3 (transforming growth factor beta 3)
- TGFB1 (transforming growth factor beta 1)
- PIK3CG (phosphatidylinositol-4,5-bisphosphate 3-kinase catalytic subunit gamma)
- CDKN1B (cyclin dependent kinase inhibitor 1B)
- TGFBR3 (transforming growth factor beta receptor 3)
- TGFBR2 (transforming growth factor beta receptor 2)
- TGFB2 (transforming growth factor beta 2)
- SMAD4 (SMAD family member 4)
- PIK3R1 (phosphoinositide-3-kinase regulatory subunit 1)
- MYC (MYC proto-oncogene, bHLH transcription factor)
- MTOR (mechanistic target of rapamycin kinase)
- TGFBR1 (transforming growth factor beta receptor 1)
- CTCF (CCCTC-binding factor)
- PPP2CA (protein phosphatase 2 catalytic subunit alpha)
- TP53 (tumor protein p53)
- CD79B (CD79b molecule)
- CD79A (CD79a molecule)
